Organism: Homo sapiens
Source: miEAA, miRTarBase mature

microRNAs (6):
- hsa-miR-25-3p
- hsa-miR-484
- hsa-miR-192-5p
- hsa-miR-215-5p
- hsa-miR-615-3p
- hsa-miR-21-5p

microRNA set: PHTF1
